# TPR domain binding

Organism: Rattus norvegicus
Source: Gene Ontology annotations
Aspect: molecular function
Evidence codes: IDA direct assay; IEA electronic annotation; IPI physical interaction; ISO sequence orthology; ISS sequence or structural similarity

Binding to a tetratricopeptide repeat (TPR) domain of a protein, the consensus sequence of which is defined by a pattern of small and large hydrophobic amino acids and a structure composed of helices.

Genes annotated directly (8):
- Rab8b (RAB8B, member RAS oncogene family): enables, IPI with Pex5l PMID:11278749
- Pde4a (phosphodiesterase 4A): enables, IPI with Aip PMID:12810716
- Trak1 (trafficking kinesin protein 1): enables, IDA PMID:12435728
- Srp72 (signal recognition particle 72): enables, ISO
- Trak2 (trafficking kinesin protein 2): enables, IDA PMID:12435728
- Hsp90aa1 (heat shock protein 90 alpha family class A member 1): enables, ISS; IEA; ISO
- Stub1 (STIP1 homology and U-box containing protein 1): enables, IEA; ISO
- Pde2a (phosphodiesterase 2A): enables, ISO

Identifier: GO:0030911
Synonyms: tetratricopeptide repeat domain binding
Parent terms: is a protein domain specific binding
